ESR1 (estrogen receptor 1)
Homo sapiens, ChEA3 tissue library, other lower GI

Content: genes co-expressed with the factor in samples of this tissue

Co-expressed genes (300):
ZNF704, PDS5B, NRCAM, LRFN5, PGR, ABCD2, SPIN1, RPL9P16, TUT4, SLC5A3, HSPA8P15, GUCY1A2, RP11-522B15.6, PABPC4L, LEF1, ATRX, PAM, CTC-447K7.1, SEMA3E, SESN3, ATXN1, TCF4, AL137164.1, GABRR3, VWA8,
GLIPR1L1, KCNIP4, CAPS2, BMPR1B, FREM1, ZPBP, RP1-127B20.4, ANO4, RP11-81B10.2, CCDC14, NKTR, MSX2, PPP2R2C, CNTN1, PALLD, RP11-467I20.4, EPHA5, SLFN5, VWDE, RP11-317B17.4, FAM111B, CGNL1, MAP3K1, RP11-220I1.4, PTEN,
ATR, LECT2, SCB-64M4.1, SLC39A6, TTC3, AL138479.3, DGKH, HNRNPR, TRPS1, PLEKHA5, HIBCH, MICU3, TRA2B, BNIP3P10, AC005588.2, RP1-290F12.3, GPR137C, GCLC, RP11-556G22.1, FAM169A, SLFN12, CTD-2561J22.3, MMP16, ADAM28, CDH12P2,
ASB4, SLFN13, RP11-712B9.6, ADAMTS19, TRDMT1, TCF12, IGF1, GDF7, PRICKLE2, RP11-350G24.2, ZPBP2, PGRMC1, ZNF37BP, BNIP3P26, ZNF736, MPHOSPH9, RP11-691F15.1, TOP2B, FZD3, LONRF2, OXR1, FUT9, ZNF709, AC013461.1, FAM120C,
DHX36, FANCI, SFRP4, ATM, RP11-317B17.3, ZFYVE16, RFX3, GGNBP1, EFHC1, RNF144A, ZNF254, ZNF84, TMEM215, CACNA1D, AL590762.10, ZNF37A, NDNF, ZNF680, RP11-420K14.6, PRKD3, DCBLD2, AC007000.10, ZNF43, DPY19L2P1, NRP1,
SLFN11, PUS7L, ZBTB20, CEP43, ICE2, GOLGB1, TIA1, CRISPLD1, XXBAC-B562F10.11, NPAP1, NREP, AC002400.1, ZNF638, MATR3, ZMYM2, TPRXL, HIGD1AP16, RPS23P10, CBLN4, DEFB108B, CTTNBP2, PIK3R3, DNAJC10, CPN2, THOC1,
RP11-568G11.4, PRDX3P4, CMTM6, COG5, ST6GAL2, PPM1L, ADAM22, AC003989.3, DDHD1, CEP95, ZNF727, ZNF93, QSER1, ALG10B, RP11-29O13.1, C1GALT1P1, RCN2, NCAPG2, EDNRA, AADACL3, SUPT20H, VPS13B, FAM13B, RP11-780M14.1, DCPH1,
BNIP3P40, TECRL, DPY19L1, RP11-819M15.1, AC073657.1, DDX17, CTAGE14P, AC104304.4, AC004004.2, MRTFB, WDR35, CHML, FGF1, PRDM5, PRKD1, SFRP1, KRABD5, NXNL2, DHX40, OR13D3P, CDH11, GXYLT2, RPL23AP50, ACSBG2, RP11-386M24.1,
HSPH1, ZNF248, VLDLR, MRE11, PCNX4, RP11-484L7.2, MON2, PHTF1, SMC6, DDX5, SLC1A2, ZNF81, PCM1, ITPR2, RESF1, TP53BP1, FANCL, CCDC172, TPM4P1, AC000367.1, PSIP1, UGGT2, PTPN4, SLC39A10, S100PBP,
ZNF195, GLYAT, SFPQ, RP11-487E1.2, IFT80, DPY19L2, ELP2, SF3B1, RP11-801G16.2, CYP46A1, TASOR2, NUDT13, TRMT9B, RPEP1, RP13-93L13.1, SLC16A9, CLHC1, XRCC2, LDLRAD4, RP3-389A20.5, PDE6C, SUV39H2, XPO1, PGBD2, AC004945.1,
SPEF2, OR52B6, MTAP, ZNF117, KIF21A, RGS22, CCDC169, DNAH14, ZNF107, NFYA, DZIP3, TEX35, RANBP2, AC104058.1, SYNCRIP, AC109631.1, COX6CP16, CCDC138, GEN1, RP11-210N13.1, RP4-800M22.2, LUC7L2, PCDHB12, CBR4, ABI2,
PPP1R11P2, SPRY3, CPSF6, TSHR, TRIM22, EIF4E, USP46, USP48, ZNF594, TMC2, ZNF510, HCN1, ARMCX4, B3GAT1, GASK1B, TASOR, RP11-749H20.3, DPY19L3, TRIM33, RNF138P1, LL0XNC01-116E7.1, TAS2R64P, GCSAML, RP11-995C19.2, RMI1
